Organism: Homo sapiens
Source: ChEA3 tissue library, upper GI
Content: genes co-expressed with the factor in samples of this tissue

Co-expressed genes (300):
MRNIP, RPS11P7, TIMM8BP2, RP11-458F8.3, RP11-428J1.2, UBE2D3P1, LACTB, RP11-436J20.1, RP13-15M17.1, ZNF239, CTD-2161E19.1, RP11-864N7.2, RPSAP29, ZNF260, RP11-373E16.1, RP11-40C6.2, MYOM2, CRLF2, RPL37P15, RPL34P23, LAT2, CDC40, AC091633.2, PDPN, SRARP,
GRIN2B, SDS, TMEM70, HNRNPA3P3, FOXS1, RP11-124L9.6, CKLF-CMTM1, GAMT, RMP64, PLAG1, NECTIN4-AS1, TRAPPC5, TFAP4, RPLP1P11, PCBD1, BNIP1, HTN1, AFF2, TRAPPC9, RPS19P1, RP11-25I15.1, FZD8, RP1-274L7.4, MRPL2, CIITA,
CEP250, DEPDC7, RINL, HNRNPCP2, NFKBIL1, SH3GL1P3, BSN, AC008753.3, RP11-977G19.10, PKP2, P2RX3, PRR5, GPR62, PAIP1, EPPIN, RPL9P32, SDHAP3, UQCR10, SCML4, CERS1, SPTLC3, SIKE1, PCBP4, TMEM68, GABBR1,
CNIH3, AP002962.1, DCTN3, SRGAP2B, GPLD1, RP11-586D19.1, ASB3, TMEM18, STING1, ZDBF2, ZNF791, TUBBP1, XAF1, RP11-346I3.2, RPL21P39, RPL3P8, AC016727.3, ALDH8A1, ZNF826P, ATRAID, PET100, USPL1, RP11-302B13.1, RPL21P44, LRRC4C,
XXBAC-BCX105G6.12, ADAT2, RPLP1P6, RPL37P23, RP11-318C24.1, RP3-340B19.2, LAMTOR3, BMP4, AC007040.11, AP000936.1, XPNPEP3, SH3GL1P1, NDUFAF1, TRIM13, BEX3, RPL38, PALD1, TNFRSF9, RPS15A, CA5A, POLR2L, DEAF1, MRPL22, RP11-477G18.2, MOGAT3,
ROBO3, FAM221A, ABRAXAS1, MRPS21, ANKRD54, RPSAP73, TMEM134, TMEM256, SPINK9, RP11-589M4.4, ZNF285, GUSBP9, SPC25, RP11-365O16.5, SNRPB2, UQCRQ, ZNF595, RPS26, ACSBG2, CRYL1, CIDEB, PPP2R3B, SNRPA1, ZNF254, FBLN5,
AL691477.1, SLC25A45, CH17-13I23.1, ZNF844, MRPS18A, CIBAR2, OPRD1, RP11-203F10.6, RPL28, RPS28, CCL5, HRH4, RPS25, RPL39, PBOV1, HDAC4, DACT3, RNF125, TOMM5, CTC-425K20.1, USHBP1, PLPP2, MYO3B, C3orf18, CCDC141,
KBTBD7, RPL3P7, FLT3LG, RPL7P18, POLR1D, FOXA2, GSTM4, FAU, COX5A, LRCH2, RPL36, ASB18, BET1, DDX10P1, PRSS50, YTHDC1, QTRT2, MMACHC, IGHVII-30-43, FADS6, UCKL1, CCDC169, ZNF471, EMX2, SPACA6,
TMEM212, ARHGEF38, RPS14, A1BG, CFAP69, CNTN3, HPSE2, RAC1P2, SHISA9, ASTN2, LPAR1, BTF3, AICDA, ROMO1, FARP1, KATNA1, RP11-50D9.1, RCHY1, OPHN1, ERVW-1, TBC1D8B, REX1BD, CFAP54, PCDHGB4, PPP1R1B,
FAM111B, RP11-403P14.1, ACOT13, PCDHA4, HCAR1, RPLP2, BEND6, RPL23AP48, MRO, DUXA, C15orf40, MTRNR2L12, CATIP, HEMK1, KCNAB3, KYNU, TMEM45A, SLC22A8, PARVB, SNX22, METTL21A, RPL34, RAD1, RP4-595K12.2, TCAF2,
ZNF177, MRPL18, SPP2, ZBTB8B, CLK3, WFIKKN1, AC159540.14, ADGRV1, PYY, PTGFR, SLC16A2, MRPL57, HLA-DQA1, SPRY1, RP11-8J23.1, ANGPT2, RP11-169L17.3, CCDC122, AP003068.18, CTD-2192J16.22, TMEM145, POU5F2, TNFSF15, TMEM192, ATP5ME,
CPLX4, BRICD5, PLPPR1, ZNF827, HSBP1, RPL4P4, LRTOMT, GLI2, IDO2, SAG, RPL36AL, HSPA7, TAGAP, MYB, KLRD1, XKR9, ZNF724, RP11-832N8.1, PYHIN1, RGS3, EME2, GPBAR1, TSPAN12, NDUFC1, MGAT4C

Transcription factor: KIN (Kin17 DNA and RNA binding protein)
